Cell type: portal fibroblast, liver
Species: Homo sapiens
Database: Human Reference Atlas ASCT+B tables
Located in: interstitial
Organ: liver
References: https://doi.org/10.1007/s00441-007-0437-z

Gene markers (1):
CCN2

Protein markers (1):
THY1
